Gene set: obsl1
Species: Homo sapiens
Database: Harmonizome dataset GeneRIF Biological Term Annotations
Description: obscurin-like 1. Cytoskeletal adaptor proteins function in linking the internal cytoskeleton of cells to the cell membrane. This gene encodes a cytoskeletal adaptor protein, which is a member of the Unc-89/obscurin family. The protein contains multiple N- and C-terminal immunoglobulin (Ig)-like domains and a central fibronectin type 3 domain. Mutations in this gene cause 3M syndrome type 2. Alternatively spliced transcript variants encoding different isoforms have been found in this gene. [provided by RefSeq, Mar 2010] (NCBI Entrez Gene Database, 23363)
Set type: biological term
Association: gene-biological term associations from literature-supported statements describing functions of genes
Measurement: association by literature curation

Genes (6):
- CCDC8 (coiled-coil domain containing 8 subunit of 3M complex)
- CUL7 (cullin 7)
- IGFBP2 (insulin like growth factor binding protein 2)
- IGFBP5 (insulin like growth factor binding protein 5)
- INSR (insulin receptor)
- OBSL1 (obscurin like cytoskeletal adaptor 1)
